Gene list: excitation
Species: Homo sapiens
Database: Harmonizome dataset GeneRIF Biological Term Annotations
Set type: biological term
Association: gene-biological term associations from literature-supported statements describing functions of genes
Measurement: association by literature curation

Genes (23):
ATXN3 CASP3 CCK CLCN1 DPP6 GABRA2 GJD3 GRIN1 HDAC2 HRAS HRH2 HTR3B INS KISS1 NR3C2 OXT RHO SCN11A TAC1 TRPA1 TRPM8 TRPV1 UCP2
